Vascular Calcification
Rattus norvegicus, Rat Genome Database disease ontology annotations

Deposition of calcium into the blood vessel structures. Excessive calcification of the vessels are associated with ATHEROSCLEROTIC PLAQUES formation particularly after MYOCARDIAL INFARCTION (see MONCKEBERG MEDIAL CALCIFIC SCLEROSIS) and chronic kidney diseases which in turn increase VASCULAR STIFFNESS.

Identifier: DOID:9006332
Synonyms: Vascular Calcifications; Vascular Calcinoses; Vascular Calcinosis
Parent terms: is a calcinosis
Child terms with annotated genes: arterial calcification of infancy (2); Aortic Calcification (11); Singleton Merten Syndrome (2)
Evidence codes: IDA direct assay; IEP expression pattern; ISO sequence orthology

Genes annotated directly (17):
- Fgf23 (fibroblast growth factor 23): IEP PMID:30973285
- Kl (Klotho): ISO PMID:21115613
- Tagln (transgelin): IEP PMID:30973285
- Ager (advanced glycosylation end product-specific receptor): ISO PMID:21099228; ISO PMID:21643645 | disease progression, ISO PMID:22305260
- Smarca4 (SWI/SNF related BAF chromatin remodeling complex subunit ATPase 4): IEP PMID:30973285
- Gpx3 (glutathione peroxidase 3): treatment, IEP PMID:24370590
- Mir133b (microRNA 133b): IEP PMID:30973285
- Cd40 (CD40 molecule): ISO PMID:16494885
- Ctnnb1 (catenin beta 1): ISO from CTD PMID:23223575
- Mgp (matrix Gla protein): ISO from CTD PMID:21705322
- Mir155 (microRNA 155): IEP PMID:30973285
- Cd40lg (CD40 ligand): ISO PMID:16494885
- Runx2 (RUNX family transcription factor 2): treatment, IEP PMID:31866376
- Mthfr (methylenetetrahydrofolate reductase): severity, ISO PMID:21394321
- Pth (parathyroid hormone): IDA PMID:23486515 | disease progression, IEP PMID:22634235
- Pla2g7 (phospholipase A2 group VII): ISO PMID:22340269
- Spp1 (secreted phosphoprotein 1): IEP PMID:30973285

Further genes annotated to more specific terms (12):
- Abcc6 (ATP binding cassette subfamily C member 6)
- Agt (angiotensinogen)
- Atp5f1d (ATP synthase F1 subunit delta)
- Enpp1 (ectonucleotide pyrophosphatase/phosphodiesterase 1)
- Grp (gastrin releasing peptide)
- Gsn (gelsolin)
- Ifih1 (interferon induced with helicase C domain 1)
- Rig1 (RNA sensor RIG-1)
- Sod1 (superoxide dismutase 1)
- Sod2 (superoxide dismutase 2)
- Trappc12 (trafficking protein particle complex subunit 12)
- Vkorc1 (vitamin K epoxide reductase complex, subunit 1)
